Gene set: akr1c2
Organism: Homo sapiens
Source: Harmonizome dataset GeneRIF Biological Term Annotations
Set type: biological term
Association: gene-biological term associations from literature-supported statements describing functions of genes
Measurement: association by literature curation
aldo-keto reductase family 1, member C2. This gene encodes a member of the aldo/keto reductase superfamily, which consists of more than 40 known enzymes and proteins. These enzymes catalyze the conversion of aldehydes and ketones to their corresponding alcohols using NADH and/or NADPH as cofactors. The enzymes display overlapping but distinct substrate specificity. This enzyme binds bile acid with high affinity, and shows minimal 3-alpha-hydroxysteroid dehydrogenase activity. This gene shares high sequence identity with three other gene members and is clustered with those three genes at chromosome 10p15-p14. Three transcript variants encoding two different isoforms have been found for this gene. [provided by RefSeq, Dec 2011] (NCBI Entrez Gene Database, 1646)

Genes (9):
- AKR1C1 (aldo-keto reductase family 1 member C1)
- AKR1C2 (aldo-keto reductase family 1 member C2)
- AKR1C3 (aldo-keto reductase family 1 member C3)
- CBR1 (carbonyl reductase 1)
- HSD17B10 (hydroxysteroid 17-beta dehydrogenase 10)
- HSD3B1 (hydroxy-delta-5-steroid dehydrogenase, 3 beta- and steroid delta-isomerase 1)
- IL1B (interleukin 1 beta)
- SRD5A1 (steroid 5 alpha-reductase 1)
- SRD5A2 (steroid 5 alpha-reductase 2)
